Organism: Rattus norvegicus
Source: miEAA, miRWalk Pathways mature

microRNAs (2):
rno-miR-290 rno-miR-384-5p

microRNA set: rno05211 Renal cell carcinoma
